Organism: Caenorhabditis elegans
Source: Alliance of Genome Resources curated wild-type expression

Genes expressed here (13):
- add-1 (Adducin-related protein 1;Class II aldolase/adducin N-terminal domain-containing protein): (Nematoda Life Stage, in situ reporter) PMID:22307086
- dig-1 (Mesocentin): (Nematoda Life Stage, in situ reporter) PMID:16887823
- dop-2 (Dopamine receptor 2): (Nematoda Life Stage, in situ reporter) PMID:33378642
- egl-6 (G-protein coupled receptors family 1 profile domain-containing protein): (Nematoda Life Stage, in situ reporter) PMID:18806786
- emb-9 (Collagen alpha-1(IV) chain): (Nematoda Life Stage, immunohistochemistry) PMID:9166416
- fbl-1 (Fibulin-1): (Nematoda Life Stage, in situ reporter) PMID:16120639
- let-2 (Collagen alpha-2(IV) chain): (Nematoda Life Stage, immunohistochemistry) PMID:9166416
- lgc-55 (Ligand-Gated ion Channel): (Nematoda Life Stage, in situ reporter) PMID:19574391
- mig-6 (Papilin): (Nematoda Life Stage, expression assay) PMID:19297413
- ncam-1 (NCAM (neural cell adhesion molecule) homolog): (Nematoda Life Stage, in situ reporter) PMID:19341471
- nep-2 (Neprilysin-2): (Nematoda Life Stage, in situ reporter) PMID:20929849
- snf-11 (Transporter): (Nematoda Life Stage, in situ reporter) PMID:27740909
- unc-46 (Lysosome-associated membrane glycoprotein 5): (Nematoda Life Stage, in situ reporter) PMID:27740909

Structure: GLRDL
Set of six cells that form a thin cylindrical sheet between pharynx and ring neuropile; no chemical synapses, but gap junctions with muscle arms and RME motor neurons
Identifier: WBbt:0004786
Parent terms: is a GLR
